s-shaped body morphogenesis
Homo sapiens, Harmonizome dataset GO Biological Process Annotations 2015

The process in which the S-shaped body is generated and organized. The S-shaped body is the successor of the comma-shaped body that contributes to the morphogenesis of the nephron. (Gene Ontology, GO_0072050)

Link: http://amigo.geneontology.org/amigo/term/GO:0072050
Set type: biological process

Genes (7):
HES1 HES5 LHX1 PAX8 PDGFRB PKD2 WT1
